3',5'-cyclic-GMP phosphodiesterase activity
Mus musculus, Gene Ontology annotations

Catalysis of the reaction: 3',5'-cyclic GMP + H2O = GMP + H+.

Identifier: GO:0047555
Synonyms: 3',5' cyclic-GMP phosphodiesterase activity; cGMP phosphodiesterase activity; cGMP-specific phosphodiesterase activity; cyclic GMP phosphodiesterase activity; guanosine cyclic 3',5'-phosphate phosphodiesterase activity
Parent terms: is a 3',5'-cyclic-nucleotide phosphodiesterase activity
Child terms with annotated genes: calmodulin-activated dual specificity 3',5'-cyclic-GMP, 3',5'-cyclic-AMP phosphodiesterase activity (3); calmodulin-activated 3',5'-cyclic-GMP phosphodiesterase activity (3)
Aspect: molecular function
Evidence codes: EXP inferred from experiment; IBA biological aspect of ancestor; IDA direct assay; IEA electronic annotation; IMP mutant phenotype; ISO sequence orthology; ISS sequence or structural similarity; TAS traceable author statement

Genes annotated directly (16):
- Pde1a (phosphodiesterase 1A, calmodulin-dependent): enables, IDA PMID:15901640; IEA; ISO
- Pde8a (phosphodiesterase 8A): enables, IBA; IEA; ISO
- Prune1 (prune exopolyphosphatase): enables, IEA
- Pde9a (phosphodiesterase 9A): enables, IDA PMID:9624145; IEA; IBA; ISO
- Pde6a (phosphodiesterase 6A, cGMP-specific, rod, alpha): contributes to, ISO | enables, IEA; ISS; IBA
- Pde3b (phosphodiesterase 3B, cGMP-inhibited): enables, ISS; IBA; ISO; IEA
- Pde1b (phosphodiesterase 1B, Ca2+-calmodulin dependent): enables, ISS; ISO; IEA
- Pde2a (phosphodiesterase 2A, cGMP-stimulated): enables, EXP PMID:21724846; IMP PMID:21724846; ISS; IBA; 2 more
- Pde3a (phosphodiesterase 3A, cGMP inhibited): enables, ISS; IBA; IEA; ISO
- Pde11a (phosphodiesterase 11A): enables, IEA; ISS; IBA; ISO
- Pde10a (phosphodiesterase 10A): enables, EXP PMID:10359840; IBA; ISO; IEA
- Pde1c (phosphodiesterase 1C): enables, EXP PMID:8810348; ISO; IEA
- Pde5a (phosphodiesterase 5A, cGMP-specific): enables, IEA; ISS; IBA; ISO
- Pde6c (phosphodiesterase 6C, cGMP specific, cone, alpha prime): enables, IEA; ISS; IBA; ISO
- Pde6b (phosphodiesterase 6B, cGMP, rod receptor, beta polypeptide): contributes to, IEA; ISO | enables, IEA; ISS; IBA
- Pde6d (phosphodiesterase 6D, cGMP-specific, rod, delta): enables, TAS PMID:9781033

Genes annotated directly: enables, IBA (7):
Pde4a, Pde4b, Pde4c, Pde4d, Pde7a, Pde7b, Pde8b
